Organism: Homo sapiens
Source: miEAA, NPInter mature

microRNAs (5):
hsa-miR-1306-3p, hsa-miR-218-1-3p, hsa-miR-296-3p, hsa-miR-300, hsa-miR-377-3p

microRNA set: NONHSAG001095
